GO term: mannokinase activity
Species: Rattus norvegicus
Database: Gene Ontology annotations
Description: Catalysis of the reaction: ATP + D-mannose = ADP + D-mannose 6-phosphate.
Identifier: GO:0019158
Parent terms: is a hexokinase activity
Aspect: molecular function
Evidence codes: IBA biological aspect of ancestor; IDA direct assay; IEA electronic annotation; ISO sequence orthology; ISS sequence or structural similarity

Genes annotated directly (3):
- Hk3 (hexokinase 3): enables, IBA
- Hk1 (hexokinase 1): enables, IDA PMID:13211595; IBA; IEA; ISO
- Gck (glucokinase): enables, IDA PMID:7742312; ISS; IBA; IEA; 1 more
